Organism: Drosophila melanogaster
Source: FlyEnrichr library GO Biological Process 2018
Set type: genes annotated to a Gene Ontology biological process

Genes (11):
Dhc64C, Drp1, EndoG, Khc, larp, Lrrk, milt, Pink1, Rim2, sfl, ttv

Gene list: mitochondrion distribution (GO:0048311)
